Organism: Homo sapiens
Source: miEAA, GO Annotations indirect mature

microRNAs (40):
- hsa-let-7f-5p
- hsa-let-7g-5p
- hsa-miR-10b-5p
- hsa-miR-1233-5p
- hsa-miR-124-3p
- hsa-miR-1273h-5p
- hsa-miR-1277-5p
- hsa-miR-149-3p
- hsa-miR-30b-3p
- hsa-miR-3163
- hsa-miR-3189-5p
- hsa-miR-3689a-3p
- hsa-miR-3689b-3p
- hsa-miR-3689c
- hsa-miR-3714
- hsa-miR-378a-5p
- hsa-miR-3910
- hsa-miR-4323
- hsa-miR-4640-5p
- hsa-miR-4726-5p
- hsa-miR-4728-5p
- hsa-miR-4789-3p
- hsa-miR-506-3p
- hsa-miR-548ao-5p
- hsa-miR-548ax
- hsa-miR-548c-3p
- hsa-miR-5585-5p
- hsa-miR-5586-3p
- hsa-miR-5692b
- hsa-miR-5692c
- hsa-miR-6778-5p
- hsa-miR-6779-5p
- hsa-miR-6780a-5p
- hsa-miR-6785-5p
- hsa-miR-6799-5p
- hsa-miR-6856-3p
- hsa-miR-6883-5p
- hsa-miR-7106-5p
- hsa-miR-759
- hsa-miR-92a-3p

microRNA set: positive regulation of histone deubiquitination (GO:1903586)
